Organism: Homo sapiens
Source: Harmonizome dataset CCLE Cell Line Gene Mutation Profiles
Set type: cell line
Association: gene-cell line associations by mutation of gene in cell line
Measurement: gene mutation by hybrid capture sequencing

Genes (112):
- TYK2 (tyrosine kinase 2)
- DACH1 (dachshund family transcription factor 1)
- LMNA (lamin A/C)
- COQ8A (coenzyme Q8A)
- NEK3 (NIMA related kinase 3)
- EPHA10 (EPH receptor A10)
- LRP1B (LDL receptor related protein 1B)
- MAPKBP1 (mitogen-activated protein kinase binding protein 1)
- HIP1 (huntingtin interacting protein 1)
- CPNE5 (copine 5)
- UNC79 (unc-79 subunit of NALCN channel complex)
- NTRK3 (neurotrophic receptor tyrosine kinase 3)
- ILK (integrin linked kinase)
- TP63 (tumor protein p63)
- LATS2 (large tumor suppressor kinase 2)
- MAP3K1 (mitogen-activated protein kinase kinase kinase 1)
- FLI1 (Fli-1 proto-oncogene, ETS transcription factor)
- ITPR2 (inositol 1,4,5-trisphosphate receptor type 2)
- DDR2 (discoidin domain receptor tyrosine kinase 2)
- GRIA3 (glutamate ionotropic receptor AMPA type subunit 3)
- MAP4K5 (mitogen-activated protein kinase kinase kinase kinase 5)
- CDC73 (cell division cycle 73)
- ITGB4 (integrin subunit beta 4)
- RB1 (RB transcriptional corepressor 1)
- ETV1 (ETS variant transcription factor 1)
- GNAS (GNAS complex locus)
- BLK (BLK proto-oncogene, Src family tyrosine kinase)
- GRIN2B (glutamate ionotropic receptor NMDA type subunit 2B)
- TNN (tenascin N)
- CHD5 (chromodomain helicase DNA binding protein 5)
- PREX2 (phosphatidylinositol-3,4,5-trisphosphate dependent Rac exchange factor 2)
- MAP3K14 (mitogen-activated protein kinase kinase kinase 14)
- TMEM123 (transmembrane protein 123)
- PAX3 (paired box 3)
- PGR (progesterone receptor)
- GUCY2C (guanylate cyclase 2C)
- KDSR (3-ketodihydrosphingosine reductase)
- HECW1 (HECT, C2 and WW domain containing E3 ubiquitin protein ligase 1)
- LTBR (lymphotoxin beta receptor)
- ROBO2 (roundabout guidance receptor 2)
- NR1H2 (nuclear receptor subfamily 1 group H member 2)
- TSSK2 (testis specific serine kinase 2)
- NEK2 (NIMA related kinase 2)
- CREBBP (CREB binding lysine acetyltransferase)
- PLK1 (polo like kinase 1)
- NOTCH2 (notch receptor 2)
- PDE4DIP (phosphodiesterase 4D interacting protein)
- TESK2 (testis associated actin remodelling kinase 2)
- GPR141 (G protein-coupled receptor 141)
- CREB3L2 (cAMP responsive element binding protein 3 like 2)
- TMEM200A (transmembrane protein 200A)
- UNC13C (unc-13 homolog C)
- MAP2K1 (mitogen-activated protein kinase kinase 1)
- FGFR3 (fibroblast growth factor receptor 3)
- ISG15 (ISG15 ubiquitin like modifier)
- MARK1 (microtubule affinity regulating kinase 1)
- TRPM6 (transient receptor potential cation channel subfamily M member 6)
- PIP5K1A (phosphatidylinositol-4-phosphate 5-kinase type 1 alpha)
- AURKC (aurora kinase C)
- MYLK (myosin light chain kinase)
- PAK6 (p21 (RAC1) activated kinase 6)
- IGF1R (insulin like growth factor 1 receptor)
- CEP43 (centrosomal protein 43)
- PCNA (proliferating cell nuclear antigen)
- ADAM28 (ADAM metallopeptidase domain 28)
- ERN1 (endoplasmic reticulum to nucleus signaling 1)
- ZNF668 (zinc finger protein 668)
- ADGRG4 (adhesion G protein-coupled receptor G4)
- TP53 (tumor protein p53)
- CDK11B (cyclin dependent kinase 11B)
- EPHA8 (EPH receptor A8)
- ITGB1 (integrin subunit beta 1)
- TTN (titin)
- RANBP9 (RAN binding protein 9)
- VEGFC (vascular endothelial growth factor C)
- NPRL2 (NPR2 like, GATOR1 complex subunit)
- ARHGAP29 (Rho GTPase activating protein 29)
- NOTCH3 (notch receptor 3)
- PRKDC (protein kinase, DNA-activated, catalytic subunit)
- DVL1 (dishevelled segment polarity protein 1)
- NFIA (nuclear factor I A)
- FLNB (filamin B)
- SSU72 (SSU72 homolog, RNA polymerase II CTD phosphatase)
- BRCA1 (BRCA1 DNA repair associated)
- NR3C1 (nuclear receptor subfamily 3 group C member 1)
- CLTCL1 (clathrin heavy chain like 1)
- KAT6B (lysine acetyltransferase 6B)
- CDC42BPB (CDC42 binding protein kinase beta)
- CRTC1 (CREB regulated transcription coactivator 1)
- TRPS1 (transcriptional repressor GATA binding 1)
- OBSCN (obscurin, cytoskeletal calmodulin and titin-interacting RhoGEF)
- KMT2C (lysine methyltransferase 2C)
- SMG1 (SMG1 nonsense mediated mRNA decay associated PI3K related kinase)
- EML4 (EMAP like 4)
- MAML3 (mastermind like transcriptional coactivator 3)
- CHRNA5 (cholinergic receptor nicotinic alpha 5 subunit)
- KLK7 (kallikrein related peptidase 7)
- NIN (ninein)
- RPS6KL1 (ribosomal protein S6 kinase like 1)
- TAOK3 (TAO kinase 3)
- RET (ret proto-oncogene)
- NPR1 (natriuretic peptide receptor 1)
- ZNF276 (zinc finger protein 276)
- NCAM1 (neural cell adhesion molecule 1)
- PRKCA (protein kinase C alpha)
- NUP153 (nucleoporin 153)
- FN1 (fibronectin 1)
- AKAP12 (A-kinase anchoring protein 12)
- HNF1A (HNF1 homeobox A)
- NCOA3 (nuclear receptor coactivator 3)
- CACNB2 (calcium voltage-gated channel auxiliary subunit beta 2)
- HIF1A (hypoxia inducible factor 1 subunit alpha)

Gene list: TE1
A immortal human esophagus-derived cell line cell that has the characteristics: Human cell line derived from esophageal cancer. Squamous cell carcinoma. TKG0462(Deposited from Tohoku Univ.). (Cell Line Ontology, CLO_0051369)
